Transcription factor: SMYD3 (SET and MYND domain containing 3)
Species: Homo sapiens
Database: TransmiR v3, ChIP-seq

Level 1: binding at a predicted promoter (1):
- hsa-mir-12136

Level 2: binding at a promoter supported by high-throughput data (1):
hsa-mir-4485
